# collagen type XV trimer

Organism: Macaca mulatta
Source: Gene Ontology annotations
Aspect: cellular component
Evidence codes: IEA electronic annotation

A collagen homotrimer of alpha1(XV) chains; a chondroitin sulfate proteoglycan often found in specialized basement membranes where it bridges between fibrils.

Genes annotated directly (1):
- COL15A1 (collagen type XV alpha 1 chain): part of, IEA

Identifier: GO:0005582
Parent terms: is a multiplexin collagen trimer
